regulation of cell morphogenesis
Homo sapiens, Harmonizome dataset GO Biological Process Annotations 2023

Any process that modulates the frequency, rate or extent of cell morphogenesis. Cell morphogenesis is the developmental process in which the shape of a cell is generated and organized. (Gene Ontology, GO_0022604)

Link: http://amigo.geneontology.org/amigo/term/GO_0022604
Set type: biological process
Association: gene-biological process associations from curated gene annotations
Measurement: association by literature curation

Genes (32):
NTNG1, MACF1, FITM2, ZMYM6, SH3D19, FMNL2, STRIP1, BCL9L, CLDN3, PDPN, WTIP, MYO9A, CAMSAP1, VIL1, ZMYM3, NOL3, SPARC, LARP4, MOV10, ZNF135, FERMT2, CFL1, NTNG2, CLDN4, EFNA5,
CAPZB, PHIP, MFSD2A, CD44, ZRANB1, PDZD8, ZMYM4
